endothelial, small intestine
Homo sapiens, Human Reference Atlas ASCT+B tables

Located in: Lamina propria/Gut associated lymphoid tissue (GALT); muscularis externa; circular/longitudinal muscle
Organ: small intestine

Protein markers (3):
CD34, CD36, PECAM1
